# ABarpppap

Organism: Caenorhabditis elegans
Source: Alliance of Genome Resources curated wild-type expression

embryonic cell

Genes expressed here (3):
- egl-18 (Putative transcription factor egl-18): (Nematoda Life Stage, in situ reporter) PMID:11532911
- elt-6 (Transcription factor elt-6): (Nematoda Life Stage, in situ reporter) PMID:11532911
- hlh-2 (Helix-loop-helix protein hlh-2): (Nematoda Life Stage, immunohistochemistry) PMID:9187144

Identifier: WBbt:0006251
Parent terms: is a embryonic cell
